Organism: Xenopus laevis
Source: Xenbase phenotype annotations

Genes whose perturbation gives this phenotype (5):
- anks1a.L (ankyrin repeat and sterile alpha motif domain containing 1A L homeolog): morpholino injection PMID:33504787
- camsap3.L (calmodulin regulated spectrin associated protein family member 3 L homeolog): morpholino injection PMID:32482850
- htt.L (huntingtin L homeolog): morpholino injection PMID:26192473
- htt.S (huntingtin S homeolog): morpholino injection PMID:26192473
- prickle3.L (prickle homolog 3 L homeolog): morpholino injection PMID:27062996

Phenotype: abnormal ciliary basal body organization
Abnormal ciliary basal body organization.
Identifier: XPO:0131706
